Organism: Homo sapiens
Source: DSigDB
Evidence: PubChem bioassay activity

Targets (1):
- AHR (aryl hydrocarbon receptor): AhR Potency (uM) 49.7911 uM

Compound: Eucalyptol
